Phenotype: chemical compound accumulation: increased (alpha-D-Man-(1->2)-alpha-D-Man-(1->2)-alpha-D-Man-(1->3)-[alpha-D-Man-(1->6)]-beta-D-Man-(1->4)-beta-D-GlcNAc-(1->4)-D-GlcNAc(PP-Dol))
Species: Saccharomyces cerevisiae S288C
Database: Saccharomyces Genome Database phenotype annotations
Parent terms: is a chemical compound accumulation: increased

Genes whose perturbation gives this phenotype (1):
- RFT1 (glycolipid translocation protein): repressible, classical genetics PMID:19494107
